# NONHSAG032336

Organism: Homo sapiens
Source: miEAA, NPInter mature

microRNAs (14):
hsa-miR-551a, hsa-miR-296-3p, hsa-miR-1306-3p, hsa-miR-7-2-3p, hsa-miR-214-5p, hsa-miR-760, hsa-miR-3184-3p, hsa-miR-184, hsa-miR-31-5p, hsa-miR-551b-5p, hsa-miR-423-5p, hsa-miR-412-3p, hsa-miR-744-3p, hsa-miR-331-3p
